Organism: Homo sapiens
Source: Enrichr library Rummagene signatures
Set type: gene sets mined from supplementary tables of open-access papers
Resource: https://rummagene.com/

Labelled up (114):
ABHD6, ACTL10, ACTR3B, AGAP3, AHDC1, AKAP6, ARID4A, B4GALT4, BEND3, BRK1, BUB1B-PAK6, CABLES1, CBFA2T3, CCDC12, CDT1, CENPB, CHMP1A, CHST3, CLCN3, CRYBG1, CTDSP1, DAG1, DDI2, DOK3, EVI5L,
FAM156A, FAM156B, FANCE, FN3KRP, FOXP4, GIT1, GNB3, GNE, GPN2, HERC6, HMGXB3, HTR6, ILDR1, IRF2BP2, JKAMP, KBTBD3, KIAA0930, KIAA2013, KLHDC10, KMT5C, LENG1, LIPE, LYPD5, MAF1, MEX3D,
MFHAS1, MLLT1, NOD1, NR1D1, NR2C2, NUDT19, NUDT8, NUP62, OTUD3, PABIR1, PAK6, PAQR4, PCYOX1, PINX1, PLBD1, PLOD1, POGK, POLR1G, POU2AF1, PRKAG2, PRPF6, QRSL1, RAP2B, RFLNB, RHOG,
RILPL2, RRP1, RRS1, RTL6, SCARB1, SDC1, SDSL, SETX, SHISA8, SKA1, SLC27A1, SLC52A1, SLC52A2, SLC61A1, SLC7A6, SMIM10L1, SNAPC2, SRXN1, STIMATE, SURF6, TAOK2, TMEM120A, TMEM38A, TNIP1, TNS1,
TOX2, TPRN, TSPAN14, TTYH3, UBR5, UPF1, VPS26C, YPEL5, ZHX2, ZNF324, ZNF324B, ZNF878, ZSCAN25, ZZZ3

Gene set: PMC10349994-media-1.xlsx-Differentially IFN-responsive-Down In D21 Up In T21
Study: PMC10349994
